# unmodified histone reader activity

Organism: Sus scrofa
Source: Gene Ontology annotations
Aspect: molecular function
Evidence codes: IEA electronic annotation

A histone reader that specifically binds either to an unmodified histone.

Genes annotated directly (1):
- BRD1 (bromodomain containing 1): enables, IEA

Identifier: GO:0140063
Parent terms: is a histone reader activity
